Organism: Drosophila melanogaster
Source: Alliance of Genome Resources disease annotations
Evidence codes: IEA electronic annotation

Associated genes (1):
- ProRS-m (Prolyl-tRNA synthetase, mitochondrial): implicated via orthology, IEA based on PARS2 (Hsa)

Disease: developmental and epileptic encephalopathy 75
A developmental and epileptic encephalopathy characterized by onset in the first months of life of severe refractory seizures, multifocal spikes and hypsarrhythmia on EEG, severely impaired intellectual development with inability to walk, absent speech, and hypotonia with axial hyperreflexia that has material basis in homozygous or compound heterozygous mutation in the PARS2 gene on chromosome 1p32.3.
Identifier: DOID:0112211
Synonyms: DEE75; early infantile epileptic encephalopathy 75; EIEE75; PARS2-RELATED CONDITION
Parent terms: is a early infantile epileptic encephalopathy; is a autosomal recessive disease; is a developmental and epileptic encephalopathy
